Gene list: postsynaptic membrane organization (GO:0001941)
Species: Danio rerio
Database: FishEnrichr library GO Biological Process 2018
Set type: genes annotated to a Gene Ontology biological process

Genes (12):
cel.1 gphna gphnb grna musk nlgn1 nlgn2a nlgn2b nlgn3a nlgn3b nlgn4xa nlgn4xb
